# cysteine-type aminopeptidase activity (GO:0070005)

Organism: Homo sapiens
Source: miEAA, GO Annotations indirect mature

microRNAs (5):
- hsa-miR-769-3p
- hsa-miR-615-3p
- hsa-miR-125b-5p
- hsa-miR-16-5p
- hsa-miR-296-3p
